GO term: negative regulation of protein glutathionylation
Species: Sus scrofa
Database: Gene Ontology annotations
Description: Any process that decreases the rate, frequency, or extent of protein glutathionylation. Protein glutathionylation is the protein modification process in which a glutathione molecule is added to a protein amino acid through a disulfide linkage.
Identifier: GO:0010734
Synonyms: negative regulation of protein amino acid glutathionylation
Parent terms: is a regulation of protein glutathionylation; is a negative regulation of protein modification process
Regulates: negatively regulates protein glutathionylation
Aspect: biological process
Evidence codes: ISS sequence or structural similarity

Genes annotated directly (1):
- FXYD1 (FXYD domain containing ion transport regulator 1): involved in, ISS
